GO0030177 positive regulation of wnt receptor signaling pathway
Homo sapiens, miEAA, miRWalk GO mature

microRNAs (75):
hsa-miR-196a-5p hsa-miR-216b-5p hsa-miR-92b-3p hsa-miR-141-3p hsa-miR-103a-3p hsa-miR-92a-3p hsa-miR-200a-3p hsa-miR-99a-5p hsa-miR-98-5p hsa-miR-155-5p hsa-miR-149-5p hsa-miR-16-5p hsa-miR-17-5p hsa-miR-335-5p hsa-miR-423-5p hsa-miR-10b-5p hsa-miR-22-3p hsa-miR-192-5p hsa-miR-125b-5p hsa-miR-337-3p hsa-miR-30d-5p hsa-miR-183-5p hsa-miR-26b-5p hsa-miR-129-2-3p hsa-miR-129-5p
hsa-miR-181a-5p hsa-miR-125a-5p hsa-miR-652-3p hsa-miR-516a-3p hsa-miR-615-3p hsa-miR-340-5p hsa-miR-30b-5p hsa-miR-200b-3p hsa-miR-19b-3p hsa-miR-146a-5p hsa-miR-153-3p hsa-miR-484 hsa-miR-30c-5p hsa-miR-23b-3p hsa-miR-124-3p hsa-miR-320a-3p hsa-miR-193b-3p hsa-miR-205-5p hsa-miR-200c-3p hsa-let-7b-5p hsa-miR-100-5p hsa-miR-744-5p hsa-miR-1-3p hsa-miR-138-5p hsa-miR-10a-5p
hsa-let-7c-5p hsa-miR-429 hsa-miR-19b-1-5p hsa-miR-375-3p hsa-miR-130b-3p hsa-let-7e-5p hsa-miR-222-3p hsa-miR-516a-5p hsa-miR-19a-3p hsa-miR-195-5p hsa-miR-377-3p hsa-miR-378a-3p hsa-miR-186-5p hsa-miR-21-5p hsa-miR-204-5p hsa-miR-106b-5p hsa-miR-105-5p hsa-miR-221-3p hsa-miR-215-5p hsa-miR-151a-5p hsa-miR-760 hsa-miR-296-3p hsa-let-7a-5p hsa-miR-191-5p hsa-miR-590-3p
